Malar Prominence
Homo sapiens, Harmonizome dataset DisGeNET Gene-Phenotype Associations

Prominence of the malar process of the maxilla and infraorbital area appreciated in profile and from in front of the face. (Human Phenotype Ontology, HP_0010620)

Link: https://www.disgenet.org/browser/0/1/0/C1858732
Set type: phenotype
Association: gene-phenotype associations curated from genetic association studies
Measurement: genetic association by data aggregation from genome-wide association and other genetic association studies

Genes (10):
- COL5A2 (collagen type V alpha 2 chain)
- CTDP1 (CTD phosphatase 1)
- HBB (hemoglobin subunit beta)
- NBN (nibrin)
- NSMCE2 (NSE2 SUMO ligase component of SMC5/6 complex)
- COL5A1 (collagen type V alpha 1 chain)
- COL1A1 (collagen type I alpha 1 chain)
- LAS1L (LAS1 like ribosome biogenesis factor)
- XRCC4 (X-ray repair cross complementing 4)
- HDAC8 (histone deacetylase 8)
